Organism: Danio rerio
Source: Gene Ontology annotations
Aspect: biological process
Evidence codes: IBA biological aspect of ancestor; IEA electronic annotation; ISS sequence or structural similarity

Genes annotated directly (5):
- eef1a1l1: involved in, IEA; ISS; IBA
- eif5a2 (eukaryotic translation initiation factor 5A2): involved in, IEA
- eif5a (eukaryotic translation initiation factor 5A): involved in, IEA; ISS; IBA
- gfm1: involved in, IEA
- tsfm: involved in, IEA

Genes annotated directly: involved in, IEA; IBA (4):
eef1g, eef1a1l3, eef1db, eef1da

Genes annotated directly: involved in, IBA (5):
gtpbp1 eef2a.1 eef2l2 gtpbp2b eef2b

Further genes annotated to more specific terms (19):
ascc3 ddrgk1 eefsec hbs1l ltn1 mrpl44 mtrfr nemf pelo rack1 rnf14 rnf25 secisbp2l sepsecs skic8 slc75a1 trip4 ufl1 znf598

GO term: translational elongation
The successive addition of amino acid residues to a nascent polypeptide chain during protein biosynthesis.
Identifier: GO:0006414
Synonyms: translation elongation
Parent terms: is a macromolecule biosynthetic process; part of translation
Child terms with annotated genes: cytoplasmic translational elongation (14); translational readthrough (4); mitochondrial translational elongation (4)
